# Dopamine beta-hydroxylase deficiency ORPHA:230

Organism: Homo sapiens
Source: Enrichr library Orphanet Augmented 2021
Set type: genes associated with a disease
Resource: http://www.orphadata.org/

Genes (101):
ABCG8 ACOT12 ADAMTS10 ADAMTS7P1 ADAMTSL2 AFM AHSG ALB APCS APOA1 APOA5 APOC3 APOH ASGR1 ASGR2 ASPDH C8A C8B CARMIL2 CCND2P1 CD248 CD7 CFHR2 CFHR5 CLSTN3
CREB3L3 CUX2 CYP2C8 CYP2D6 CYP2D7 DBH DCHS1 DTX1 EBF4 EVL F11 F13B F2 F7 F9 FAM163B FBLN7 FIGNL2 FTCD GNMT GZMM HAO1 HDAC6 HGFAC HPX
IGFALS IL11RA ITIH1 ITIH2 ITIH3 ITIH4 KDM8 KLC4 KLKB1 KRT17P8 LIME1 LIMS2 MASP2 MBL2 MCHR1 MST1 MST1P2 ORM1 ORM2 PAH PHF1 PITPNM2 PLGLA PNMA3 PROC
PRODH2 PROZ RTP5 SARDH SERPINA11 SERPINA7 SERPINC1 SERPINF2 SHD SLC17A1 SLC17A2 SLC22A7 SLC25A42 SLC25A47 SOAT2 SPOCK2 SSTR3 TECPR1 TMEM86B TMIGD2 TMPRSS6 UNC5CL UROC1 WDR86 XPNPEP2
ZAP70
